# lipid modification

Organism: Homo sapiens
Source: Gene Ontology annotations
Aspect: biological process
Evidence codes: IBA biological aspect of ancestor

The covalent alteration of one or more fatty acids in a lipid, resulting in a change in the properties of the lipid.

Genes annotated directly: involved in, IBA (6):
- LPCAT3 (lysophosphatidylcholine acyltransferase 3)
- MBOAT1 (membrane bound glycerophospholipid O-acyltransferase 1)
- MBOAT2 (membrane bound glycerophospholipid O-acyltransferase 2)
- MBOAT4 (membrane bound ghrelin O-acyltransferase MBOAT4)
- MBOAT7 (membrane bound acylglycerophosphatidylinositol O-acyltransferase MBOAT7)
- PORCN (porcupine O-acyltransferase)

Further genes annotated to more specific terms (144):
- MTMR6 (myotubularin related protein 6)
- GCDH (glutaryl-CoA dehydrogenase)
- ABCD3 (ATP binding cassette subfamily D member 3)
- MTMR4 (myotubularin related protein 4)
- ACAT1 (acetyl-CoA acetyltransferase 1)
- ACADVL (acyl-CoA dehydrogenase very long chain)
- ETFA (electron transfer flavoprotein subunit alpha)
- SCP2 (sterol carrier protein 2)
- INPP5K (inositol polyphosphate-5-phosphatase K)
- PIP4P2 (phosphatidylinositol-4,5-bisphosphate 4-phosphatase 2)
- BDH2 (3-hydroxybutyrate dehydrogenase 2)
- PHYH (phytanoyl-CoA 2-hydroxylase)
- ACOXL (acyl-CoA oxidase like)
- ALOXE3 (arachidonate epidermal lipoxygenase 3)
- INPPL1 (inositol polyphosphate phosphatase like 1)
- PEX13 (peroxisomal biogenesis factor 13)
- DGKE (diacylglycerol kinase epsilon)
- SYNJ1 (synaptojanin 1)
- INPP5E (inositol polyphosphate-5-phosphatase E)
- CYP4B1 (cytochrome P450 family 4 subfamily B member 1)
- ECHDC2 (enoyl-CoA hydratase domain containing 2)
- EHHADH (enoyl-CoA hydratase and 3-hydroxyacyl CoA dehydrogenase)
- IMPA1 (inositol monophosphatase 1)
- ACADS (acyl-CoA dehydrogenase short chain)
- CYP3A7 (cytochrome P450 family 3 subfamily A member 7)
- AUH (AU RNA binding methylglutaconyl-CoA hydratase)
- DECR2 (2,4-dienoyl-CoA reductase 2)
- PLPPR2 (phospholipid phosphatase related 2)
- ADIPOR1 (adiponectin receptor 1)
- POR (cytochrome p450 oxidoreductase)
- OCRL (OCRL inositol polyphosphate-5-phosphatase)
- ADH4 (alcohol dehydrogenase 4 (class II), pi polypeptide)
- SAMD1 (sterile alpha motif domain containing 1)
- ACADL (acyl-CoA dehydrogenase long chain)
- INPP5D (inositol polyphosphate-5-phosphatase D)
- EPHX2 (epoxide hydrolase 2)
- MTMR3 (myotubularin related protein 3)
- RNF213 (ring finger protein 213)
- PLPP5 (phospholipid phosphatase 5)
- CYP4V2 (cytochrome P450 family 4 subfamily V member 2)
- HADHA (hydroxyacyl-CoA dehydrogenase trifunctional multienzyme complex subunit alpha)
- DGKI (diacylglycerol kinase iota)
- ECI2 (enoyl-CoA delta isomerase 2)
- PTEN (phosphatase and tensin homolog)
- SGPP2 (sphingosine-1-phosphate phosphatase 2)
- ACAD10 (acyl-CoA dehydrogenase family member 10)
- CYP4F3 (cytochrome P450 family 4 subfamily F member 3)
- MTMR8 (myotubularin related protein 8)
- HAO2 (hydroxyacid oxidase 2)
- DGKA (diacylglycerol kinase alpha)
- MTMR9 (myotubularin related protein 9)
- ACOX1 (acyl-CoA oxidase 1)
- HACL2 (2-hydroxyacyl-CoA lyase 2)
- ADH7 (alcohol dehydrogenase 7 (class IV), mu or sigma polypeptide)
- ADIPOQ (adiponectin, C1Q and collagen domain containing)
- HSD17B4 (hydroxysteroid 17-beta dehydrogenase 4)
- ALOX5 (arachidonate 5-lipoxygenase)
- ALOX15 (arachidonate 15-lipoxygenase)
- INPP5B (inositol polyphosphate-5-phosphatase B)
- MTMR7 (myotubularin related protein 7)
- IMPA2 (inositol monophosphatase 2)
- CYP2C8 (cytochrome P450 family 2 subfamily C member 8)
- ADIPOR2 (adiponectin receptor 2)
- ABCD2 (ATP binding cassette subfamily D member 2)
- ACOT8 (acyl-CoA thioesterase 8)
- MTMR1 (myotubularin related protein 1)
- SGPP1 (sphingosine-1-phosphate phosphatase 1)
- ALOX12B (arachidonate 12-lipoxygenase, 12R type)
- PLA2G7 (phospholipase A2 group VII)
- PLPPR5 (phospholipid phosphatase related 5)
- ACOX2 (acyl-CoA oxidase 2)
- HADHB (hydroxyacyl-CoA dehydrogenase trifunctional multienzyme complex subunit beta)
- HACL1 (2-hydroxyacyl-CoA lyase 1)
- AMACR (alpha-methylacyl-CoA racemase)
- PPARD (peroxisome proliferator activated receptor delta)
- BPNT1 (3'(2'), 5'-bisphosphate nucleotidase 1)
- FIG4 (FIG4 phosphoinositide 5-phosphatase)
- CPT2 (carnitine palmitoyltransferase 2)
- CYP2E1 (cytochrome P450 family 2 subfamily E member 1)
- PLPP4 (phospholipid phosphatase 4)
- CYP4A22 (cytochrome P450 family 4 subfamily A member 22)
- PLPP6 (phospholipid phosphatase 6)
- HADH (hydroxyacyl-CoA dehydrogenase)
- CPT1A (carnitine palmitoyltransferase 1A)
- CYP3A5 (cytochrome P450 family 3 subfamily A member 5)
- DECR1 (2,4-dienoyl-CoA reductase 1)
- ADH5 (alcohol dehydrogenase 5 (class III), chi polypeptide)
- DGKG (diacylglycerol kinase gamma)
- ETFDH (electron transfer flavoprotein dehydrogenase)
- MTM1 (myotubularin 1)
- ACAA1 (acetyl-CoA acyltransferase 1)
- PLPP1 (phospholipid phosphatase 1)
- DGKH (diacylglycerol kinase eta)
- HAO1 (hydroxyacid oxidase 1)
- DGKZ (diacylglycerol kinase zeta)
- CRAT (carnitine O-acetyltransferase)
- ABCD4 (ATP binding cassette subfamily D member 4)
- ACAD11 (acyl-CoA dehydrogenase family member 11)
- ETFB (electron transfer flavoprotein subunit beta)
- PPARGC1A (PPARG coactivator 1 alpha)
- IVD (isovaleryl-CoA dehydrogenase)
- DGKQ (diacylglycerol kinase theta)
- CYP1A1 (cytochrome P450 family 1 subfamily A member 1)
- C1QTNF9 (C1q and TNF related 9)
- PLPPR1 (phospholipid phosphatase related 1)
- INPP1 (inositol polyphosphate-1-phosphatase)
- ABCD1 (ATP binding cassette subfamily D member 1)
- CYGB (cytoglobin)
- DGKB (diacylglycerol kinase beta)
- BPNT2 (3'(2'), 5'-bisphosphate nucleotidase 2)
- SYNJ2 (synaptojanin 2)
- ACAA2 (acetyl-CoA acyltransferase 2)
- CROT (carnitine O-octanoyltransferase)
- ECH1 (enoyl-CoA hydratase 1)
- MTMR2 (myotubularin related protein 2)
- MLYCD (malonyl-CoA decarboxylase)
- ACACB (acetyl-CoA carboxylase beta)
- PLPPR3 (phospholipid phosphatase related 3)
- ACSM1 (acyl-CoA synthetase medium chain family member 1)
- C1QTNF9B (C1q and TNF related 9B)
- CPT1B (carnitine palmitoyltransferase 1B)
- SACM1L (SAC1 like phosphatidylinositide phosphatase)
- ACOX3 (acyl-CoA oxidase 3, pristanoyl)
- ALOX15B (arachidonate 15-lipoxygenase type B)
- INPP5A (inositol polyphosphate-5-phosphatase A)
- CYP3A4 (cytochrome P450 family 3 subfamily A member 4)
- HSD17B10 (hydroxysteroid 17-beta dehydrogenase 10)
- SLC25A17 (solute carrier family 25 member 17)
- INPP5J (inositol polyphosphate-5-phosphatase J)
- SLC27A2 (solute carrier family 27 member 2)
- ACADM (acyl-CoA dehydrogenase medium chain)
- PLPP2 (phospholipid phosphatase 2)
- ALOX12 (arachidonate 12-lipoxygenase, 12S type)
- ECI1 (enoyl-CoA delta isomerase 1)
- ECHS1 (enoyl-CoA hydratase, short chain 1)
- CYP4F2 (cytochrome P450 family 4 subfamily F member 2)
- MCAT (malonyl-CoA-acyl carrier protein transacylase)
- PEX2 (peroxisomal biogenesis factor 2)
- ECHDC1 (ethylmalonyl-CoA decarboxylase 1)
- INPP5F (inositol polyphosphate-5-phosphatase F)
- PIP4P1 (phosphatidylinositol-4,5-bisphosphate 4-phosphatase 1)
- PLPP3 (phospholipid phosphatase 3)
- MTLN (mitoregulin)
- DGKD (diacylglycerol kinase delta)

Identifier: GO:0030258
Parent terms: is a lipid metabolic process
Child terms with annotated genes: lipid hydroxylation (7); lipid oxidation (84); lipid phosphorylation (9); phospholipid dephosphorylation (43); lipid modification by small protein conjugation (1)
